neuron projection guidance
Rattus norvegicus, Gene Ontology annotations

The process in which the migration of a neuron projection is directed to a specific target site in response to a combination of attractive and repulsive cues.

Identifier: GO:0097485
Synonyms: neuron process guidance; neuron protrusion guidance; neuronal cell projection guidance
Parent terms: is a neuron projection development; part of neuron projection morphogenesis
Child terms with annotated genes: axon guidance (243); sympathetic neuron projection guidance (4)
Aspect: biological process
Evidence codes: IEA electronic annotation; ISO sequence orthology; ISS sequence or structural similarity

Genes annotated directly (3):
- Plxna1 (plexin A1): acts upstream of or within, ISO | involved in, IEA
- Arhgap35 (Rho GTPase activating protein 35): involved in, ISS; IEA; ISO
- Epha4 (Eph receptor A4): involved in, IEA; ISO

Genes annotated directly: acts upstream of or within, ISO (4):
- Sema5b (semaphorin 5B)
- Plxna3 (plexin A3)
- Sema5a (semaphorin 5A)
- Alkal2 (ALK and LTK ligand 2)

Further genes annotated to more specific terms (238):
Pax6 Efnb1 Lama1 Gata3 Sema3c Isl2 Crppa Fzd3 Mir9-2 Lmx1a Vegfa Ptprv Bmpr1b Lamb2 L1cam Erbb2 Cntn1 Sema4b Trio Ntn4 Alcam Unc5b Chl1 Robo1 Nexn
Gli3 Adam17 Mnx1 Sema3g Lgi1 Epha8 Ablim1 Nrp2 Lrp2 Cyfip2 Lhx9 Nrcam Tubb3 Etv1 Nkx2-1 Epha10 Ntrk1 Ephb1 Hmcn1 Robo3 Arhgef25 Or8a1b Tubb6 Ntn5 Neo1
Pgrmc1 Isl1 Zic2 Hoxa1 Cntn5 Megf9 Mir200c Vasp Tubb4a Sema4g Ttc8 Cdk5r2 Etv4 Sema4f Scn1b Apbb1 Tenm2 Gfra3 Rac3 Lhx2 Epha7 Ngfr Slit3 Diaph2 Sema3b
Flrt3 Hoxa2 Ndp Kalrn Lrp1b Mir200a Fgf8 Flrt2 Ephb3 Otx2 Mef2c Pou4f2 Sema6d Sema4d Ptch1 Reln Lamb3 Gdf7 Efnb3 Sema6c Ephb2 Chn1 Wnt3a Enah Plxna4
Gap43 Nr4a3 Lama5 Lamb1 Boc Sema3d Notch3 Pou4f3 Artn Ntn3 Ulk2 Dag1 Diaph1 Sema3a Emb Ntf3 Bcl11b Foxp1 Nectin1 Or10a4 Usp33 Lhx3 Gdnf Sema6a Smo
Drgx Lhx4 Dscaml1 Egr2 Ece1 Mir200b Ptpro Smad4 Tubb5 Sema3e Efna4 Cntn2 Mycbp2 Cntn4 Efna2 Efna1 Tenm3 Wnt7b Lama3 Wnt5a Nptn Megf8 Cxcr4 Tubb4b Bsg
Ryk Runx3 Evx1 Rtn4rl1 Dvl1 Ncam1 Cdk5r1 Rac1 Ark2c Gas1 Ext1 Ntn1 Sema6b B4gat1 Lmo4 Dscam Myot Epha5 Cdh4 Lgr6 Atoh1 Foxd1 Csf1r Sema7a Edn3
Unc5a Slit1 Sema4a Nrp1 Vax1 Rtn4r Unc5c B3gnt2 Ptprm Sema3f Klf7 Bmp7 Kif5c Edn1 Ednra Myh10 Shh Slit2 Rpl24 Lgr4 Cxcl12 Epha6 Bdnf Wnt3 Pla2g10
Epha3 Evl Tenm1 Arx Tgfb2 Lhx1 Lamc1 Mapk8ip3 Nell2 Foxg1 Fezf1 Nfib Neurog2 App Robo2 Unc5d Apbb2 Nog Ulk1 Draxin Ank3 Vangl2 Efna5 Cdk5 Gli2
Gbx2 Matn2 Lama2 Ephb6 Dlx5 Dcc Lrp1 Mir9-1 Celsr3 Nfasc Mir9-3 Gbx1 Hspg2
